GO term: glycosaminoglycan catabolic process
Species: Danio rerio
Database: Gene Ontology annotations
Description: The chemical reactions and pathways resulting in the breakdown of glycosaminoglycans, any one of a group of linear polysaccharides composed of repeating disaccharide units.
Identifier: GO:0006027
Synonyms: glycosaminoglycan breakdown; glycosaminoglycan catabolism; glycosaminoglycan degradation
Parent terms: is a aminoglycan catabolic process; is a glycosaminoglycan metabolic process
Child terms with annotated genes: peptidoglycan catabolic process (2); hyaluronan catabolic process (7)
Aspect: biological process
Evidence codes: IBA biological aspect of ancestor

Genes annotated directly (1):
- sgsh (N-sulfoglucosamine sulfohydrolase (sulfamidase)): involved in, IBA

Further genes annotated to more specific terms (9):
- hyal3 (hyaluronidase 3)
- si:dkey-72l14.3 (si:dkey-72l14.3)
- lygl2 (lysozyme g-like 2)
- hyal4 (hyaluronidase 4)
- cemip2 (cell migration inducing hyaluronidase 2)
- hyal2b (hyaluronidase 2b)
- hyal2a (hyaluronidase 2a)
- gusb (glucuronidase, beta)
- pglyrp6 (peptidoglycan recognition protein 6)
